Disease: autosomal recessive spinocerebellar ataxia 25
Species: Xenopus tropicalis
Database: Alliance of Genome Resources disease annotations
Description: An autosomal recessive cerebellar ataxia that has material basis in homozygous mutation in the ATG5 gene on chromosome 6q21.
Identifier: DOID:0080259
Synonyms: SCAR25
Parent terms: is a autosomal recessive cerebellar ataxia
Evidence codes: IEA electronic annotation

Associated genes (1):
- atg5 (autophagy related 5): implicated via orthology, IEA based on ATG5 (Hsa), ATG5 (Sce)
